Compound: SB 216763
Species: Homo sapiens
Database: DSigDB
Evidence: ChEMBL activity

Targets (7):
- CYP1A2 (cytochrome P450 family 1 subfamily A member 2): AC50 3162.28 nM
- APEX1 (apurinic/apyrimidinic endodeoxyribonuclease 1): Potency 25118.9 nM; Potency 35481.3 nM
- CYP3A4 (cytochrome P450 family 3 subfamily A member 4): AC50 2511.89 nM; Potency 1995.3 nM
- CYP2C9 (cytochrome P450 family 2 subfamily C member 9): Potency 10000.0 nM
- DRD1 (dopamine receptor D1): Potency 14125.4 nM
- GSK3B (glycogen synthase kinase 3 beta)
- CYP2C19 (cytochrome P450 family 2 subfamily C member 19): Potency 7943.3 nM
